# cilium organization

Organism: Macaca mulatta
Source: Gene Ontology annotations
Aspect: biological process
Evidence codes: IBA biological aspect of ancestor; IEA electronic annotation

A process that is carried out at the cellular level which results in the assembly, arrangement of constituent parts, or disassembly of a cilium, a specialized eukaryotic organelle that consists of a filiform extrusion of the cell surface. Each cilium is bounded by an extrusion of the cytoplasmic membrane, and contains a regular longitudinal array of microtubules, anchored basally in a centriole.

Genes annotated directly (3):
- CATIP (ciliogenesis associated TTC17 interacting protein): involved in, IBA; IEA
- CEP78 (centrosomal protein 78): involved in, IEA; IBA
- TTC17 (tetratricopeptide repeat domain 17): involved in, IBA; IEA

Genes annotated directly: involved in, IBA (10):
ARMC2, CCDC32, CFAP126, CIMAP3, DRC9, FAM161A, KIFAP3, MNS1, TSGA10IP, WDPCP

Genes annotated directly: involved in, IEA (7):
- IFT172 (intraflagellar transport 172)
- MARK4 (microtubule affinity regulating kinase 4)
- NHERF1 (NHERF family PDZ scaffold protein 1)
- PRICKLE1 (prickle planar cell polarity protein 1)
- RTTN (rotatin)
- TTC29 (tetratricopeptide repeat domain 29)
- WDR19 (WD repeat domain 19)

Further genes annotated to more specific terms (295):
A0A1D5QA68, A0A5F7ZDU3, A0A5F8AR36, ABLIM1, ABLIM3, ACTR3, ADAMTS20, ADAMTS9, AHI1, ALPK1, ARL13A, ARL13B, ARL3, ARMC12, ARMC9, ARRB1, ASAP1, ATP6V1D, ATXN10, AURKA, AVIL, B9D1, B9D2, BBIP1, BBOF1,
BBS1, BBS10, BBS2, BBS4, BBS7, BBS9, C2CD3, CC2D2A, CCDC146, CCDC15, CCDC181, CCDC28B, CCDC39, CCDC57, CCDC63, CCDC66, CCNO, CCP110, CDC14A, CDC14B, CDC14C, CELSR2, CEP126, CEP131, CEP162,
CEP164, CEP19, CEP20, CEP250, CEP290, CEP41, CEP70, CEP83, CEP89, CFAP157, CFAP161, CFAP184, CFAP20, CFAP206, CFAP221, CFAP263, CFAP298, CFAP43, CFAP44, CFAP46, CFAP47, CFAP54, CFAP58, CFAP61, CFAP65,
CFAP70, CFAP91, CFAP97D1, CIBAR1, CIBAR2, CILK1, CPAP, CPLANE1, CPLANE2, CRYZ, DAW1, DCDC2, DCLK1, DCTN1, DCX, DISC1, DNAAF1, DNAAF11, DNAAF19, DNAAF2, DNAAF3, DNAAF4, DNAAF5, DNAAF6, DNAH1,
DNAH2, DNAH3, DNAH5, DNAH7, DNAH8, DNAI1, DNAI2, DNAI3, DNAI4, DNAJB13, DNAL1, DNALI1, DNHD1, DNMBP, DRC2, DRC4, DRC7, DUSP23, DYNC2H1, DYNC2I1, DYNC2I2, DYNC2LI1, DYNLL1, DYNLT2B, DZIP1,
DZIP1L, EHD1, EHD2, EHD3, EHD4, ELMOD1, ELMOD3, ENKD1, EXOC4, F7FQT4, FAM149B1, FBF1, FBXW8, FHDC1, FLNA, FOXJ1, FUZ, GK2, GORAB, GRK2, GSN, HDAC6, HIGD1A, HOATZ, HYDIN,
HYLS1, IFT122, IFT140, IFT20, IFT25, IFT27, IFT38, IFT43, IFT46, IFT52, IFT54, IFT56, IFT57, IFT70A, IFT74, IFT80, IFT81, IFT88, INTU, IQCB1, IQUB, JHY, KCNJ10, KCNQ1, KCTD10,
KIAA0586, KIF19, KIF24, KIF27, KIF2A, KIF2B, KIF2C, KIF3A, KIF3B, KIF3C, LCA5, LCA5L, LOC114669927, LOC696443, LRGUK, LRRC23, LRRC45, LRRC46, LRRC61, MAK, MCIDAS, MCRS1, MEIG1, MICALL1, MKKS,
MKS1, NDUFAF2, NEDD9, NEK1, NME7, NME8, NPHP1, NPHP3, OCRL, ODAD3, ODAD4, OFD1, PARVA, PCM1, PFN4, PIBF1, PIERCE1, PIERCE2, PLA2G3, PLK4, POC1A, POC1B, PTPDC1, PTPN23, RAB17,
RAB23, RAB27A, RAB34, RAB8A, RABL2B, RFX2, RFX3, RILPL1, RILPL2, RPGR, RPGRIP1, RPGRIP1L, RRP7A, RSPH1, RSPH4A, RSPH6A, RSPH9, SCLT1, SELENOI, SEPTIN2, SNX10, SPACA9, SPAG16, SPAG17, SPATA6,
SPEF2, SSX2IP, STK36, TBC1D21, TBC1D31, TBC1D32, TCTN1, TCTN2, TCTN3, TEKT1, TEKT2, TEKT3, TEKT4, TEKT5, TMEM107, TMEM138, TMEM17, TMEM216, TMEM231, TMEM237, TMEM67, TMEM80, TPGS1, TRAPPC14, TTBK2,
TTC12, TTC21A, TTC21B, TTC39C, TTC8, TTLL1, TTLL3, TTLL5, TTLL8, TXNDC15, UBXN10, UNC119B, USP9X, VDAC3, WDR11, WDR35, WDR44, YIF1B, ZMYND10, ZMYND12

Identifier: GO:0044782
Synonyms: microtubule-based flagellum organization
Parent terms: is a organelle organization; is a plasma membrane bounded cell projection organization
Child terms with annotated genes: ciliary basal body organization (4); intraciliary transport (38); cilium assembly (284); cilium disassembly (6)
